Lung v1-L2-Neuroendocrine
Homo sapiens, Enrichr library Azimuth 2023

Set type: marker genes of a cell type
Resource: https://azimuth.hubmapconsortium.org/

Genes (9):
CPE, PRDX2, NENF, BEX1, SEC11C, TENT5A, EGR1, CHGA, SCGN
